TG(20:3n6/18:1(11Z)/18:3(9Z,12Z,15Z))
Homo sapiens, Harmonizome dataset HMDB Metabolites of Enzymes

Link: http://www.hmdb.ca/metabolites/HMDB53766
Set type: metabolite
Association: protein-metabolite associations by manual literature curation
Measurement: association by literature curation

Genes (34):
APOA1, APOA4, APOA5, APOB, APOC3, APOE, CD36, CEL, CES1, CETP, CPT1A, CPT1B, CPT2, DGAT1, DGAT2, LIPA, LIPC, LIPE, LIPF, LIPG, LPL, MGLL, MOGAT1, MOGAT2, MOGAT3,
MTTP, P4HB, PLB1, PNLIP, PNLIPRP1, PNLIPRP2, PNPLA3, PNPLA4, SLC27A1
